spleen atrophy
Mus musculus, Mouse Genome Informatics, Mammalian Phenotype annotations of single-gene genotypes

acquired diminution of the size of the spleen associated with wasting as from death and reabsorption of cells, diminished cellular proliferation, decreased cellular volume, pressure, ischemia, malnutrition, reduced function or malfunction, or hormonal changes

Identifier: MP:0003643
Synonyms: atrophic spleen; splenic atrophy
Parent terms: is a small spleen

Genes whose perturbation gives this phenotype (20):
- Traf2 (TNF receptor-associated factor 2): Traf2<tm1Mak>/Traf2<tm1Mak> PMID:9390694
- Rrm2b (ribonucleotide reductase M2 B (TP53 inducible)): Rrm2b<Gt(OST85254)Lex>/Rrm2b<Gt(OST85254)Lex> PMID:15723268
- Tdp2 (tyrosyl-DNA phosphodiesterase 2): Tdp2<tm1.1Huy>/Tdp2<tm1.1Huy> PMID:23505375
- Ifng (interferon gamma): Ifng<tm1.1Hayg>/Ifng<tm1.1Hayg> PMID:25342713
- Cd2ap (CD2-associated protein): Cd2ap<tm1Shaw>/Cd2ap<tm1Shaw> PMID:10514378
- Htra2 (HtrA serine peptidase 2): Htra2<mnd2>/Htra2<mnd2> PMID:8325640; Htra2<tm1.2Hohj>/Htra2<tm1.2Hohj> PMID:25531304
- Nfkbia (nuclear factor of kappa light polypeptide gene enhancer in B cells inhibitor, alpha): Nfkbia<tm1Bal>/Nfkbia<tm1Bal> PMID:7590249
- Parl (presenilin associated, rhomboid-like): Parl<tm1.1Bdes>/Parl<tm1.1Bdes> PMID:16839884; Parl<tm1.1Bdes>/Parl<tm1.1Bdes> PMID:30578322
- Tert (telomerase reverse transcriptase): Tert<tm2.1Rdp>/Tert<tm2.1Rdp> PMID:21113150
- Bcl2 (B cell leukemia/lymphoma 2): Bcl2<tm1Dlo>/Bcl2<tm1Dlo> PMID:19651893; Bcl2<tm1Tsu>/Bcl2<tm1Tsu> PMID:7812968
- Tcf3 (transcription factor 3): Tcf3<tm1Wein>/Tcf3<tm1Wein> PMID:8001124
- Abl1 (Abl proto-oncogene 1, non-receptor tyrosine kinase): Abl1<tm1Mlg>/Abl1<tm1Mlg> PMID:2065352; Abl1<tm2.2Goff>/Abl1<tm2.2Goff> PMID:20980600
- Wwox (WW domain-containing oxidoreductase): Wwox<tm1.1Mald>/Wwox<tm1.1Mald> PMID:19936220
- Nfkb2 (nuclear factor of kappa light polypeptide gene enhancer in B cells 2, p49/p100): Nfkb2<tm1Brv>/Nfkb2<tm1Brv> PMID:9314550
- Psip1 (PC4 and SFRS1 interacting protein 1): Psip1<Gt(betageo)1Hgs>/Psip1<Gt(betageo)1Hgs> PMID:16980622
- Asxl1 (ASXL transcriptional regulator 1): Asxl1<tm1.1Mjxu>/Asxl1<tm1.1Mjxu> PMID:24255920
- Rora (RAR-related orphan receptor alpha): Rora<sg>/Rora<sg> PMID:1565842
- Nkx2-3 (NK2 homeobox 3): Nkx2-3<tm1Rph>/Nkx2-3<tm1Rph> PMID:10926756
- Scg5 (secretogranin V): Scg5<tm1Led>/Scg5<tm1Led> PMID:10089884
- Stk36 (serine/threonine kinase 36): Stk36<tm1Fjs>/Stk36<tm1Fjs> PMID:16055717
